MARIMASTAT
Homo sapiens, Harmonizome dataset DGIdb Drug Targets 2026

A tricarboxylic acid triamide that has formula C15H29N3O5. (Chemical Entities of Biological Interest Ontology, CHEBI_50662)

Link: https://dgidb.org/results?searchType=drug&searchTerms=MARIMASTAT
Set type: drug
Association: protein-drug associations by data aggregation and curation
Measurement: association by data aggregation

Genes (11):
ADAM10, MMP10, MMP7, MMP3, ADAM17, MMP9, MMP2, MMP1, MMP8, MMP12, MMP13
